Organism: Canis lupus familiaris
Source: Gene Ontology annotations
Aspect: molecular function
Evidence codes: IBA biological aspect of ancestor; IEA electronic annotation

Genes annotated directly (5):
- EHMT2: enables, IEA
- EZH1 (enhancer of zeste 1 polycomb repressive complex 2 subunit): enables, IEA; IBA
- EZH2 (enhancer of zeste 2 polycomb repressive complex 2 subunit): enables, IEA; IBA
- JARID2 (jumonji and AT-rich interaction domain containing 2): contributes to, IEA
- NSD3 (nuclear receptor binding SET domain protein 3): enables, IEA

GO term: histone H3K27 methyltransferase activity
Catalysis of the reaction: S-adenosyl-L-methionine + histone H3 L-lysine (position 27) = S-adenosyl-L-homocysteine + histone H3 N6-methyl-L-lysine (position 27). This reaction is the addition of a methyl group to the lysine residue at position 27 of the histone H3 protein.
Identifier: GO:0046976
Synonyms: histone H3K27 methylase activity; histone lysine N-methyltransferase activity (H3-K27 specific); histone methylase activity (H3-K27 specific); histone methylase activity (H3-K56 specific); histone methyltransferase activity (H3-K27 specific); histone-H3K27 methyltransferase activity
Parent terms: is a protein-lysine N-methyltransferase activity; is a histone H3 methyltransferase activity
Child terms with annotated genes: histone H3K27 trimethyltransferase activity (3); histone H3K27 dimethyltransferase activity (1)
